Disease: Leber congenital amaurosis 15
Species: Xenopus laevis
Database: Alliance of Genome Resources disease annotations
Description: A Leber congenital amaurosis that has material basis in mutation in the TULP1 gene on chromosome 6p21.3.
Identifier: DOID:0110189
Synonyms: LCA15
Parent terms: is a autosomal recessive disease; is a Leber congenital amaurosis
Evidence codes: IEA electronic annotation

Associated genes (1):
- tulp1.S (TUB like protein 1 S homeolog): implicated via orthology, IEA based on TULP1 (Hsa)
